CDK12 (cyclin dependent kinase 12)
Homo sapiens, KEA3, PhosD.All library

Content: substrates predicted by PhosD

Predicted substrates (8):
- POLR2A (RNA polymerase II subunit A)
- CSNK2A1 (casein kinase 2 alpha 1)
- ABL1 (ABL proto-oncogene 1, non-receptor tyrosine kinase)
- CDK20 (cyclin dependent kinase 20)
- CDK12 (cyclin dependent kinase 12)
- CDK7 (cyclin dependent kinase 7)
- CDK9 (cyclin dependent kinase 9)
- CDK8 (cyclin dependent kinase 8)
